regulation of cobalamin catabolic process
Homo sapiens, Gene Ontology annotations

Any process that modulates the frequency, rate or extent of cobalamin (vitamin B12) catabolic process.

Identifier: GO:0106064
Parent terms: is a regulation of tetrapyrrole metabolic process
Regulates: regulates cobalamin metabolic process
Child terms with annotated genes: positive regulation of cobalamin catabolic process (1)
Aspect: biological process
Evidence codes: IBA biological aspect of ancestor; IEA electronic annotation

Genes annotated directly (1):
- CLYBL (citramalyl-CoA lyase): involved in, IBA; IEA
